Organism: Candida parapsilosis CDC317
Source: Gene Ontology annotations
Aspect: biological process
Evidence codes: IEA electronic annotation

Genes annotated directly (3):
- CPAR2_805460 (MIND complex subunit): acts upstream of or within, IEA
- IPL1 (aurora kinase): acts upstream of or within, IEA
- MCD1 (kleisin alpha): acts upstream of or within, IEA

Further genes annotated to more specific terms (22):
- CDC23 (anaphase promoting complex subunit)
- CPAR2_500790 (anaphase promoting complex subunit)
- TOP2 (DNA topoisomerase 2)
- CLB2 (B-type cyclin)
- BUB1 (protein kinase)
- AFL1 (inositol polyphosphate kinase)
- HTA2 (histone H2A)
- CPAR2_201680 (coiled-coil domain-containing protein)
- TUB4 (gamma-tubulin)
- CPAR2_805780 (uncharacterized protein)
- CPAR2_201100 (uncharacterized protein)
- BRN1 (condensin subunit)
- CDC5 (polo kinase)
- NUF2 (kinetochore-associated Ndc80 complex subunit)
- HHT21 (Hht21p)
- CPAR2_801150 (kinetochore-associated Ndc80 complex subunit)
- CMD1 (calmodulin)
- CPAR2_201070 (E1 ubiquitin-activating protein)
- CDC14 (phosphoprotein phosphatase)
- HHT2 (histone)
- CPAR2_204760 (uncharacterized protein)
- CDC28 (cyclin-dependent serine/threonine-protein kinase)

GO term: mitotic sister chromatid segregation
The cell cycle process in which replicated homologous chromosomes are organized and then physically separated and apportioned to two sets during the mitotic cell cycle. Each replicated chromosome, composed of two sister chromatids, aligns at the cell equator, paired with its homologous partner. One homolog of each morphologic type goes into each of the resulting chromosome sets.
Identifier: GO:0000070
Synonyms: mitotic chromosome segregation
Parent terms: is a sister chromatid segregation; is a mitotic cell cycle process; part of mitotic nuclear division
Child terms with annotated genes: mitotic spindle elongation (3); mitotic chromosome condensation (3); mitotic metaphase chromosome alignment (12); mitotic sister chromatid separation (2); mitotic spindle assembly (7)
